# TCMDC-125620

Organism: Homo sapiens
Source: DGIdb

Targets (7):
- GALR3 (galanin receptor 3): DTC
- GNAS (GNAS complex locus): DTC
- HTT (huntingtin): DTC
- IDH1 (isocitrate dehydrogenase (NADP(+)) 1): DTC
- NFE2L2 (NFE2 like bZIP transcription factor 2): DTC
- NPY1R (neuropeptide Y receptor Y1): DTC
- NR2F2 (nuclear receptor subfamily 2 group F member 2): DTC
